Gene list: PMC4322992-oncotarget-05-12111-s002.xlsx-E TNF down-Unnamed 0
Species: Homo sapiens
Database: Enrichr library Rummagene signatures
Study: PMC4322992
Set type: gene sets mined from supplementary tables of open-access papers
Resource: https://rummagene.com/

Labelled down (17):
BCAS1, AFAP1L2, GRAMD1C, SLITRK6, KCNJ8, PMP22, ST8SIA4, CXXC4, FSTL5, CDH18, HEY1, CREB3L4, MAP2K6, SLC4A10, MMP16, SRARP, NDRG1
